# amide binding

Organism: Homo sapiens
Source: Harmonizome dataset GO Molecular Function Annotations 2015
Set type: molecular function

Interacting selectively and non-covalently with an amide, any derivative of an oxoacid in which an acidic hydroxy group has been replaced by an amino or substituted amino group. (Gene Ontology, GO_0033218)

Genes (211):
ACACB, ACE2, ACHE, ACVR1, ADCYAP1R1, AGTR2, ANG, AP2B1, AP2M1, APBA1, APBA2, APBA3, APBB1, APBB2, APBB3, APOA1, APOE, AVPR1A, AVPR1B, AVPR2, AZGP1, BABAM2, BACE1, BCHE, BDKRB1,
BRAP, C2CD2L, CABP1, CALCR, CALR, CCKAR, CD1A, CD1B, CD1C, CD1D, CD1E, CD209, CD74, CEMIP, CLEC4M, CLSTN1, CLTA, CLTB, CMA1, CMKLR2, COL25A1, CRHBP, CRHR1, CRIP1, CSNK1D,
CSNK1G2, CST3, CTSV, DHCR24, DLGAP3, ECE1, EDNRB, ERCC3, FBXO2, FFAR4, FOLR1, FOLR2, FOLR3, FTCD, FURIN, GALR1, GALR2, GALR3, GCGR, GHR, GHRHR, GHSR, GIPR, GNMT, GNRHR,
GPR149, GPR22, GPR37, GPR37L1, GPX1, GPX4, GSAP, GSS, GSTM1, GSTM2, GSTM3, GSTM4, HCRTR1, HCRTR2, HFE, HLA-DPA1, HLA-DPB1, HLA-DQB1, HLA-DRA, HLA-DRB1, HLA-DRB3, HLA-DRB5, HLA-E, HLA-F, HLA-G,
HLCS, IDE, IGF1R, INHBA, INSR, ITGB1, ITM2B, ITM2C, IZUMO1R, KCNIP2, KDELR1, KDELR2, KDELR3, KISS1R, KPNA1, KPNA2, KPNA3, KPNB1, LANCL1, LDLRAD3, LDLRAP1, MAML1, MAPK8IP2, MAS1, MC3R,
MC4R, MCCC1, MGST1, MME, MR1, MRGPRX2, NFKBIA, NKTR, NLN, NMUR2, NOD2, NPBWR1, NPBWR2, NPFFR1, NPFFR2, NPR1, NPR2, NPR3, NR1H4, NUP98, OLFM1, OPRD1, OPRK1, OPRL1, OPRM1,
OXTR, PC, PCCA, PCSK5, PEX19, PEX5, PEX5L, PEX7, PGGT1B, PIK3R1, PPIA, PPIB, PPIC, PPID, PPIE, PPIF, PPIG, PPIH, PRLR, PTGDR2, PTGES, PTGES2, PTH1R, QRFPR, RAET1E,
RAET1G, RAET1L, RPS6KB1, RPS6KB2, RXFP2, SLC19A1, SLC46A1, SLC7A5, SLC7A8, SLC7A9, SORL1, SRD5A2, SRP14, SRP54, SRP68, SSTR1, SSTR2, SSTR3, SSTR4, SSTR5, TAP1, TAPBP, TGFB2, THOP1, TLR2,
TLR6, TM2D1, TMEM158, TNPO1, TNPO2, TPP1, TUBB3, TYMS, ULBP1, ULBP2, ULBP3

Link: http://amigo.geneontology.org/amigo/term/GO:0033218
